Organism: Mus musculus
Source: Alliance of Genome Resources disease annotations
Evidence codes: IEA electronic annotation

Associated genes (1):
- Tia1 (cytotoxic granule-associated RNA binding protein 1): implicated via orthology, IEA based on TIA1 (Hsa)

Disease: amyotrophic lateral sclerosis type 26
An amyotrophic lateral sclerosis that is characterized by adult onset of upper and low motor neuron disease causing bulbar dysfunction and limb weakness and that has material basis in heterozygous mutation in the TIA1 gene on chromosome 2p13.
Identifier: DOID:0081380
Synonyms: ALS26; amyotrophic lateral sclerosis 26; amyotrophic lateral sclerosis-26 with or without frontotemporal dementia
Parent terms: is a autosomal dominant disease; is a amyotrophic lateral sclerosis
